Gene list: cell cycle G2/M phase transition (GO:0044839)
Species: Danio rerio
Database: FishEnrichr library GO Biological Process 2018
Set type: genes annotated to a Gene Ontology biological process

Genes (10):
- ccna2 (cyclin A2)
- cdc25b (cell division cycle 25B)
- cdc25d (cell division cycle 25 homolog d)
- ensaa (endosulfine alpha a)
- fbxl15 (F-box and leucine rich repeat protein 15)
- fbxl18 (F-box and leucine rich repeat protein 18)
- kdm8 (lysine demethylase 8)
- mastl (microtubule associated serine/threonine kinase-like)
- si:ch211-214j8
- skp2 (S-phase kinase-associated protein 2, E3 ubiquitin protein ligase)
